Set: Chronic Interstitial Cystitis
Species: Homo sapiens
Database: Harmonizome dataset DisGeNET Gene-Disease Associations
Link: https://www.disgenet.org/browser/0/1/0/C0600040
Set type: disease
Association: gene-disease associations curated from genetic association studies
Measurement: genetic association by data aggregation from genome-wide association and other genetic association studies

Genes (61):
- FFAR4 (free fatty acid receptor 4)
- FZD8 (frizzled class receptor 8)
- CXCL10 (C-X-C motif chemokine ligand 10)
- ESR2 (estrogen receptor 2)
- TNFAIP6 (TNF alpha induced protein 6)
- TP53 (tumor protein p53)
- KCNQ1 (potassium voltage-gated channel subfamily Q member 1)
- AKT1 (AKT serine/threonine kinase 1)
- IL4R (interleukin 4 receptor)
- IL33 (interleukin 33)
- TRPV2 (transient receptor potential cation channel subfamily V member 2)
- PPARG (peroxisome proliferator activated receptor gamma)
- ADRA1D (adrenoceptor alpha 1D)
- POMC (proopiomelanocortin)
- SCN9A (sodium voltage-gated channel alpha subunit 9)
- TRPM2 (transient receptor potential cation channel subfamily M member 2)
- IL4 (interleukin 4)
- TYRP1 (tyrosinase related protein 1)
- ADRB3 (adrenoceptor beta 3)
- CHRM3 (cholinergic receptor muscarinic 3)
- MKNK1 (MAPK interacting serine/threonine kinase 1)
- CCHCR1 (coiled-coil alpha-helical rod protein 1)
- CXCL11 (C-X-C motif chemokine ligand 11)
- INPP5D (inositol polyphosphate-5-phosphatase D)
- KRT20 (keratin 20)
- CDKN3 (cyclin dependent kinase inhibitor 3)
- CCL22 (C-C motif chemokine ligand 22)
- NGF (nerve growth factor)
- CLDN2 (claudin 2)
- CXCR3 (C-X-C motif chemokine receptor 3)
- SNAI2 (snail family transcriptional repressor 2)
- UPK3A (uroplakin 3A)
- IL6 (interleukin 6)
- CD274 (CD274 molecule)
- CAMP (cathelicidin antimicrobial peptide)
- MIF (macrophage migration inhibitory factor)
- ELAVL2 (ELAV like RNA binding protein 2)
- MGLL (monoglyceride lipase)
- CTNNB1 (catenin beta 1)
- DLL4 (delta like canonical Notch ligand 4)
- TPSD1 (tryptase delta 1)
- TNF (tumor necrosis factor)
- TSPO (translocator protein)
- TBPL1 (TATA-box binding protein like 1)
- CRH (corticotropin releasing hormone)
- SHBG (sex hormone binding globulin)
- TNFSF14 (TNF superfamily member 14)
- UPK1A (uroplakin 1A)
- SELENBP1 (selenium binding protein 1)
- CXCL9 (C-X-C motif chemokine ligand 9)
- P3H4 (prolyl 3-hydroxylase family member 4 (inactive))
- CXCL8 (C-X-C motif chemokine ligand 8)
- WNT11 (Wnt family member 11)
- ADRB2 (adrenoceptor beta 2)
- ASIC1 (acid sensing ion channel subunit 1)
- AOAH (acyloxyacyl hydrolase)
- MFN2 (mitofusin 2)
- MS4A1 (membrane spanning 4-domains A1)
- VEGFA (vascular endothelial growth factor A)
- PECAM1 (platelet and endothelial cell adhesion molecule 1)
- TAC1 (tachykinin precursor 1)
